Organism: Mus musculus
Source: miEAA, GO Annotations indirect mature

microRNAs (28):
mmu-miR-19b-3p, mmu-miR-344d-3p, mmu-miR-34b-5p, mmu-miR-410-3p, mmu-miR-669l-5p, mmu-miR-466d-5p, mmu-miR-466i-5p, mmu-miR-26a-5p, mmu-miR-329-3p, mmu-miR-466n-5p, mmu-miR-669f-5p, mmu-miR-451a, mmu-miR-344e-3p, mmu-miR-301b-3p, mmu-miR-3473c, mmu-miR-466f-3p, mmu-miR-15a-5p, mmu-miR-467f, mmu-miR-466k, mmu-miR-124-3p, mmu-miR-466q, mmu-miR-669p-5p, mmu-miR-542-5p, mmu-miR-669a-5p, mmu-miR-362-3p,
mmu-miR-466l-5p, mmu-miR-758-3p, mmu-miR-669c-3p

microRNA set: inositol 1,4,5 trisphosphate binding (GO:0070679)
